# HP_ABNORMAL_TOTAL_T_CELL_NUMBER

Organism: Homo sapiens
Source: MSigDB 2026.2.Hs, Human Phenotype Ontology

Abnormal total T cell number. Abnormal increase or decrease of absolute number (either count per volume or proportion of total lymphocytes) of T cells or of a subset of T cells, commonly characterized as CD3+ lymphocytes, in the blood, compared to a reference range for a given sex and age-group. These may include both TCR alpha/beta and gamma/delta T cells. [https://orcid.org/0000-0002-0736-9199, PMID:22420532]

Members (77):
- CD81 (CD81 molecule)
- EXTL3 (exostosin like glycosyltransferase 3)
- COPZ1 (coat protein complex I subunit zeta 1)
- IL2RA (interleukin 2 receptor subunit alpha)
- BTK (Bruton tyrosine kinase)
- ACP5 (acid phosphatase 5, tartrate resistant)
- DMRT2 (doublesex and mab-3 related transcription factor 2)
- SYK (spleen associated tyrosine kinase)
- MAN2B2 (mannosidase alpha class 2B member 2)
- CD3D (CD3 delta subunit of T-cell receptor complex)
- MAP3K14 (mitogen-activated protein kinase kinase kinase 14)
- PIK3CD (phosphatidylinositol-4,5-bisphosphate 3-kinase catalytic subunit delta)
- LYN (LYN proto-oncogene, Src family tyrosine kinase)
- PTCRA (pre T cell antigen receptor alpha)
- CD19 (CD19 molecule)
- FOXN1 (forkhead box N1)
- PGM3 (phosphoglucomutase 3)
- BTNL2 (butyrophilin like 2)
- NFKBIA (NFKB inhibitor alpha)
- CD3E (CD3 epsilon subunit of T-cell receptor complex)
- NBN (nibrin)
- LAT (linker for activation of T cells)
- STAT5B (signal transducer and activator of transcription 5B)
- TBX2 (T-box transcription factor 2)
- JAK3 (Janus kinase 3)
- RFXAP (regulatory factor X associated protein)
- IKZF2 (IKAROS family zinc finger 2)
- DOCK8 (dedicator of cytokinesis 8)
- IRF1 (interferon regulatory factor 1)
- TNFRSF13C (TNF receptor superfamily member 13C)
- RAC2 (Rac family small GTPase 2)
- XIAP (X-linked inhibitor of apoptosis)
- CD3G (CD3 gamma subunit of T-cell receptor complex)
- IL7 (interleukin 7)
- BCL11B (BCL11 transcription factor B)
- PRKDC (protein kinase, DNA-activated, catalytic subunit)
- PTPRC (protein tyrosine phosphatase receptor type C)
- ICOS (inducible T cell costimulator)
- IL7R (interleukin 7 receptor)
- RECQL4 (RecQ like helicase 4)
- HLA-DRB1 (major histocompatibility complex, class II, DR beta 1)
- NHEJ1 (non-homologous end joining factor 1)
- IL2RG (interleukin 2 receptor subunit gamma)
- AK2 (adenylate kinase 2)
- RFXANK (regulatory factor X associated ankyrin containing protein)
- ITPR3 (inositol 1,4,5-trisphosphate receptor type 3)
- CR2 (complement C3d receptor 2)
- RNF31 (ring finger protein 31)
- RIPK1 (receptor interacting serine/threonine kinase 1)
- FCHO1 (FCH and mu domain containing endocytic adaptor 1)
- SH2D1A (SH2 domain containing 1A)
- RAG2 (recombination activating 2)
- ADA (adenosine deaminase)
- SP110 (SP110 nuclear body protein)
- CIITA (class II major histocompatibility complex transactivator)
- POLD3 (DNA polymerase delta 3, accessory subunit)
- UNC119 (unc-119 lipid binding chaperone)
- IKBKG (inhibitor of nuclear factor kappa B kinase regulatory subunit gamma)
- TOM1 (target of myb1 membrane trafficking protein)
- PNP (purine nucleoside phosphorylase)
- IL21 (interleukin 21)
- DOCK2 (dedicator of cytokinesis 2)
- RFX5 (regulatory factor X5)
- CBLB (Cbl proto-oncogene B)
- DNMT3B (DNA methyltransferase 3 beta)
- ATM (ATM serine/threonine kinase)
- EPG5 (ectopic P-granules 5 autophagy tethering factor)
- TNFRSF13B (TNF receptor superfamily member 13B)
- COPG1 (coat protein complex I subunit gamma 1)
- CD247 (CD247 molecule)
- MCM10 (minichromosome maintenance 10 replication initiation factor)
- STAT1 (signal transducer and activator of transcription 1)
- MS4A1 (membrane spanning 4-domains A1)
- IRAK4 (interleukin 1 receptor associated kinase 4)
- MYD88 (MYD88 innate immune signal transduction adaptor)
- RAG1 (recombination activating 1)
- DCLRE1C (DNA cross-link repair 1C)

Exact source: HP:0011839
